Organism: Homo sapiens
Source: miEAA, GO Annotations indirect mature

microRNAs (578):
hsa-let-7a-3p hsa-let-7a-5p hsa-let-7b-3p hsa-let-7b-5p hsa-let-7e-5p hsa-let-7f-1-3p hsa-let-7f-2-3p hsa-let-7g-5p hsa-miR-1-3p hsa-miR-101-3p hsa-miR-106a-5p hsa-miR-106b-3p hsa-miR-106b-5p hsa-miR-1179 hsa-miR-1182 hsa-miR-1185-1-3p hsa-miR-1185-2-3p hsa-miR-1185-5p hsa-miR-1200 hsa-miR-1203 hsa-miR-1206 hsa-miR-1207-5p hsa-miR-1228-3p hsa-miR-1228-5p hsa-miR-1229-3p
hsa-miR-122b-5p hsa-miR-1233-5p hsa-miR-1236-3p hsa-miR-1238-3p hsa-miR-1245b-5p hsa-miR-1247-5p hsa-miR-1250-3p hsa-miR-125a-3p hsa-miR-125a-5p hsa-miR-125b-2-3p hsa-miR-125b-5p hsa-miR-1260b hsa-miR-1265 hsa-miR-1267 hsa-miR-1271-5p hsa-miR-1273h-5p hsa-miR-1277-5p hsa-miR-1286 hsa-miR-1288-5p hsa-miR-129-5p hsa-miR-1290 hsa-miR-1291 hsa-miR-1296-5p hsa-miR-1301-3p hsa-miR-1303
hsa-miR-130a-3p hsa-miR-130b-5p hsa-miR-1343-5p hsa-miR-136-5p hsa-miR-140-3p hsa-miR-141-3p hsa-miR-142-3p hsa-miR-142-5p hsa-miR-144-3p hsa-miR-1468-3p hsa-miR-146b-3p hsa-miR-1470 hsa-miR-148a-3p hsa-miR-148a-5p hsa-miR-148b-3p hsa-miR-149-3p hsa-miR-149-5p hsa-miR-150-5p hsa-miR-152-3p hsa-miR-153-3p hsa-miR-153-5p hsa-miR-155-3p hsa-miR-155-5p hsa-miR-15a-5p hsa-miR-15b-5p
hsa-miR-16-1-3p hsa-miR-16-5p hsa-miR-17-5p hsa-miR-181a-5p hsa-miR-181d-5p hsa-miR-182-5p hsa-miR-1827 hsa-miR-183-3p hsa-miR-186-3p hsa-miR-186-5p hsa-miR-187-5p hsa-miR-188-5p hsa-miR-18a-3p hsa-miR-1909-5p hsa-miR-190a-5p hsa-miR-1910-3p hsa-miR-1910-5p hsa-miR-1913 hsa-miR-192-5p hsa-miR-194-5p hsa-miR-195-3p hsa-miR-195-5p hsa-miR-196a-5p hsa-miR-196b-5p hsa-miR-197-3p
hsa-miR-1976 hsa-miR-19a-3p hsa-miR-19b-3p hsa-miR-200a-3p hsa-miR-200b-3p hsa-miR-200c-3p hsa-miR-203a-5p hsa-miR-203b-3p hsa-miR-204-5p hsa-miR-206 hsa-miR-20a-5p hsa-miR-20b-5p hsa-miR-21-5p hsa-miR-211-5p hsa-miR-2113 hsa-miR-214-3p hsa-miR-217-5p hsa-miR-218-5p hsa-miR-219a-2-3p hsa-miR-219b-3p hsa-miR-219b-5p hsa-miR-22-5p hsa-miR-221-3p hsa-miR-221-5p hsa-miR-222-3p
hsa-miR-223-3p hsa-miR-2355-5p hsa-miR-24-3p hsa-miR-25-3p hsa-miR-2682-5p hsa-miR-26a-5p hsa-miR-302a-3p hsa-miR-302b-3p hsa-miR-302c-3p hsa-miR-302d-3p hsa-miR-302e hsa-miR-302f hsa-miR-3064-5p hsa-miR-3074-5p hsa-miR-30a-3p hsa-miR-30a-5p hsa-miR-30b-3p hsa-miR-30c-1-3p hsa-miR-30c-2-3p hsa-miR-30c-5p hsa-miR-30d-3p hsa-miR-30e-3p hsa-miR-30e-5p hsa-miR-31-5p hsa-miR-3119
hsa-miR-3122 hsa-miR-3124-3p hsa-miR-3136-5p hsa-miR-3137 hsa-miR-3140-3p hsa-miR-3140-5p hsa-miR-3142 hsa-miR-3147 hsa-miR-3148 hsa-miR-3149 hsa-miR-3150a-3p hsa-miR-3158-3p hsa-miR-3159 hsa-miR-3167 hsa-miR-3169 hsa-miR-3173-5p hsa-miR-3175 hsa-miR-3183 hsa-miR-3191-5p hsa-miR-3192-3p hsa-miR-3198 hsa-miR-32-3p hsa-miR-32-5p hsa-miR-320a-3p hsa-miR-320b
hsa-miR-323a-3p hsa-miR-324-3p hsa-miR-324-5p hsa-miR-326 hsa-miR-329-3p hsa-miR-329-5p hsa-miR-330-5p hsa-miR-331-3p hsa-miR-335-3p hsa-miR-335-5p hsa-miR-339-5p hsa-miR-33a-3p hsa-miR-33b-3p hsa-miR-340-5p hsa-miR-34a-5p hsa-miR-34b-5p hsa-miR-34c-5p hsa-miR-3605-5p hsa-miR-3609 hsa-miR-361-3p hsa-miR-3613-3p hsa-miR-3613-5p hsa-miR-3616-3p hsa-miR-362-3p hsa-miR-3658
hsa-miR-367-5p hsa-miR-3672 hsa-miR-3674 hsa-miR-3679-5p hsa-miR-3681-5p hsa-miR-3688-3p hsa-miR-3689a-3p hsa-miR-3689a-5p hsa-miR-3689b-3p hsa-miR-3689b-5p hsa-miR-3689c hsa-miR-3689d hsa-miR-3689e hsa-miR-3689f hsa-miR-369-3p hsa-miR-370-3p hsa-miR-3714 hsa-miR-371b-3p hsa-miR-372-3p hsa-miR-373-3p hsa-miR-374a-5p hsa-miR-374b-5p hsa-miR-378a-5p hsa-miR-382-5p hsa-miR-383-3p
hsa-miR-3912-5p hsa-miR-3913-5p hsa-miR-3934-5p hsa-miR-3973 hsa-miR-409-3p hsa-miR-412-3p hsa-miR-421 hsa-miR-423-3p hsa-miR-424-5p hsa-miR-4255 hsa-miR-4267 hsa-miR-4276 hsa-miR-4279 hsa-miR-4282 hsa-miR-4284 hsa-miR-4287 hsa-miR-429 hsa-miR-4302 hsa-miR-4309 hsa-miR-4311 hsa-miR-4323 hsa-miR-433-3p hsa-miR-4330 hsa-miR-4423-3p hsa-miR-4426
hsa-miR-4436b-3p hsa-miR-4438 hsa-miR-4439 hsa-miR-4444 hsa-miR-4446-5p hsa-miR-4452 hsa-miR-4457 hsa-miR-4463 hsa-miR-4464 hsa-miR-4468 hsa-miR-4473 hsa-miR-4477a hsa-miR-448 hsa-miR-449a hsa-miR-449b-5p hsa-miR-449c-5p hsa-miR-4501 hsa-miR-4503 hsa-miR-4504 hsa-miR-450a-1-3p hsa-miR-4514 hsa-miR-452-3p hsa-miR-452-5p hsa-miR-4524a-3p hsa-miR-4524a-5p
hsa-miR-4524b-3p hsa-miR-4524b-5p hsa-miR-4536-5p hsa-miR-454-5p hsa-miR-455-3p hsa-miR-455-5p hsa-miR-4632-5p hsa-miR-4641 hsa-miR-4643 hsa-miR-4645-5p hsa-miR-4647 hsa-miR-4652-3p hsa-miR-4653-3p hsa-miR-466 hsa-miR-4662b hsa-miR-4667-3p hsa-miR-4667-5p hsa-miR-4671-3p hsa-miR-4672 hsa-miR-4673 hsa-miR-4676-3p hsa-miR-4676-5p hsa-miR-4682 hsa-miR-4685-3p hsa-miR-4685-5p
hsa-miR-4692 hsa-miR-4697-3p hsa-miR-4699-5p hsa-miR-4700-3p hsa-miR-4700-5p hsa-miR-4707-3p hsa-miR-4711-5p hsa-miR-4715-3p hsa-miR-4719 hsa-miR-4722-3p hsa-miR-4723-3p hsa-miR-4728-5p hsa-miR-4729 hsa-miR-4730 hsa-miR-4735-5p hsa-miR-4736 hsa-miR-4742-5p hsa-miR-4743-3p hsa-miR-4747-3p hsa-miR-4748 hsa-miR-4753-3p hsa-miR-4753-5p hsa-miR-4755-3p hsa-miR-4755-5p hsa-miR-4762-3p
hsa-miR-4762-5p hsa-miR-4763-3p hsa-miR-4768-5p hsa-miR-4775 hsa-miR-4777-3p hsa-miR-4778-3p hsa-miR-4789-3p hsa-miR-4789-5p hsa-miR-4794 hsa-miR-4795-3p hsa-miR-4796-3p hsa-miR-483-3p hsa-miR-484 hsa-miR-490-5p hsa-miR-491-3p hsa-miR-494-3p hsa-miR-496 hsa-miR-497-5p hsa-miR-5003-5p hsa-miR-5006-3p hsa-miR-5008-3p hsa-miR-500b-3p hsa-miR-5010-3p hsa-miR-503-5p hsa-miR-5088-3p
hsa-miR-512-3p hsa-miR-513b-5p hsa-miR-515-3p hsa-miR-515-5p hsa-miR-518c-5p hsa-miR-5191 hsa-miR-5197-5p hsa-miR-519d-3p hsa-miR-519e-3p hsa-miR-519e-5p hsa-miR-520a-3p hsa-miR-520b-3p hsa-miR-520c-3p hsa-miR-520d-3p hsa-miR-520e-3p hsa-miR-520f-3p hsa-miR-520g-3p hsa-miR-520h hsa-miR-526b-3p hsa-miR-539-5p hsa-miR-541-3p hsa-miR-542-3p hsa-miR-548aa hsa-miR-548ac hsa-miR-548ae-3p
hsa-miR-548ag hsa-miR-548ah-3p hsa-miR-548ah-5p hsa-miR-548ai hsa-miR-548aj-3p hsa-miR-548aj-5p hsa-miR-548am-3p hsa-miR-548ap-3p hsa-miR-548aq-3p hsa-miR-548as-3p hsa-miR-548at-3p hsa-miR-548au-3p hsa-miR-548aw hsa-miR-548ay-3p hsa-miR-548ba hsa-miR-548bb-3p hsa-miR-548c-3p hsa-miR-548d-3p hsa-miR-548f-5p hsa-miR-548g-3p hsa-miR-548g-5p hsa-miR-548h-3p hsa-miR-548j-3p hsa-miR-548m hsa-miR-548t-3p
hsa-miR-548u hsa-miR-548v hsa-miR-548x-3p hsa-miR-548x-5p hsa-miR-548z hsa-miR-549a-3p hsa-miR-551b-5p hsa-miR-5581-3p hsa-miR-5585-5p hsa-miR-5590-3p hsa-miR-561-3p hsa-miR-5692a hsa-miR-5692b hsa-miR-5692c hsa-miR-5693 hsa-miR-5694 hsa-miR-5696 hsa-miR-570-5p hsa-miR-5701 hsa-miR-575 hsa-miR-576-3p hsa-miR-577 hsa-miR-590-3p hsa-miR-595 hsa-miR-605-3p
hsa-miR-6073 hsa-miR-6077 hsa-miR-6124 hsa-miR-613 hsa-miR-6132 hsa-miR-615-3p hsa-miR-627-3p hsa-miR-630 hsa-miR-636 hsa-miR-642a-3p hsa-miR-642b-3p hsa-miR-646 hsa-miR-647 hsa-miR-648 hsa-miR-649 hsa-miR-6504-5p hsa-miR-6505-5p hsa-miR-6507-3p hsa-miR-651-3p hsa-miR-6511a-5p hsa-miR-6513-5p hsa-miR-6515-3p hsa-miR-652-3p hsa-miR-654-5p hsa-miR-657
hsa-miR-660-5p hsa-miR-664a-3p hsa-miR-664a-5p hsa-miR-668-3p hsa-miR-670-3p hsa-miR-670-5p hsa-miR-6721-5p hsa-miR-6727-3p hsa-miR-6733-3p hsa-miR-6734-3p hsa-miR-6735-5p hsa-miR-6736-3p hsa-miR-6737-3p hsa-miR-6740-5p hsa-miR-6749-3p hsa-miR-6752-3p hsa-miR-6753-5p hsa-miR-6754-3p hsa-miR-6756-5p hsa-miR-6757-3p hsa-miR-6763-5p hsa-miR-6764-3p hsa-miR-6766-5p hsa-miR-6768-5p hsa-miR-6769b-3p
hsa-miR-6773-3p hsa-miR-6775-3p hsa-miR-6779-5p hsa-miR-6780a-5p hsa-miR-6785-5p hsa-miR-6788-5p hsa-miR-6789-3p hsa-miR-6791-3p hsa-miR-6792-5p hsa-miR-6793-3p hsa-miR-6795-3p hsa-miR-6796-3p hsa-miR-6799-3p hsa-miR-6799-5p hsa-miR-6807-3p hsa-miR-6808-3p hsa-miR-6808-5p hsa-miR-6809-3p hsa-miR-6817-3p hsa-miR-6822-3p hsa-miR-6824-3p hsa-miR-6825-5p hsa-miR-6826-3p hsa-miR-6829-3p hsa-miR-6832-3p
hsa-miR-6833-3p hsa-miR-6836-5p hsa-miR-6837-3p hsa-miR-6837-5p hsa-miR-6838-5p hsa-miR-6842-3p hsa-miR-6844 hsa-miR-6845-3p hsa-miR-6849-5p hsa-miR-6851-5p hsa-miR-6858-3p hsa-miR-6864-3p hsa-miR-6866-3p hsa-miR-6866-5p hsa-miR-6868-5p hsa-miR-6873-3p hsa-miR-6879-5p hsa-miR-6880-5p hsa-miR-6883-3p hsa-miR-6883-5p hsa-miR-6885-3p hsa-miR-6886-5p hsa-miR-6887-3p hsa-miR-6893-3p hsa-miR-6893-5p
hsa-miR-7-5p hsa-miR-708-5p hsa-miR-7106-5p hsa-miR-7108-3p hsa-miR-7110-3p hsa-miR-7111-3p hsa-miR-7112-3p hsa-miR-7150 hsa-miR-7151-3p hsa-miR-7151-5p hsa-miR-7152-5p hsa-miR-7154-5p hsa-miR-7157-3p hsa-miR-7158-3p hsa-miR-7161-5p hsa-miR-758-3p hsa-miR-760 hsa-miR-764 hsa-miR-7843-5p hsa-miR-7847-3p hsa-miR-7852-3p hsa-miR-7854-3p hsa-miR-7855-5p hsa-miR-7976 hsa-miR-8055
hsa-miR-8056 hsa-miR-8057 hsa-miR-8060 hsa-miR-8070 hsa-miR-8073 hsa-miR-8076 hsa-miR-8077 hsa-miR-8087 hsa-miR-8089 hsa-miR-8485 hsa-miR-873-5p hsa-miR-874-3p hsa-miR-875-5p hsa-miR-876-5p hsa-miR-877-3p hsa-miR-877-5p hsa-miR-887-5p hsa-miR-892c-3p hsa-miR-92a-3p hsa-miR-92b-3p hsa-miR-93-5p hsa-miR-939-5p hsa-miR-940 hsa-miR-942-5p hsa-miR-943
hsa-miR-96-5p hsa-miR-98-3p hsa-miR-98-5p

microRNA set: nuclear export (GO:0051168)
